Disease: breast metaplastic carcinoma
Species: Homo sapiens
Database: Alliance of Genome Resources disease annotations
Description: A breast carcinoma that represents a mixed group of malignant neoplasms characterized by the histologic presence of two or more cellular types.
Identifier: DOID:4680
Synonyms: metaplastic carcinoma of breast; metaplastic carcinoma of the breast
Parent terms: is a breast carcinoma
Evidence codes: IEA electronic annotation

Associated genes (1):
- CCN6 (cellular communication network factor 6): implicated via orthology, IEA based on Ccn6 (Mmu)
